Compound: ML118
Species: Homo sapiens
Database: Probes & Drugs

Targets (11):
- HBB (hemoglobin subunit beta): biochemical pActivity 5.75
- HTT (huntingtin): biochemical pActivity 5.75
- LEF: biochemical pActivity 4.6
- LMNA (lamin A/C): biochemical pActivity 4.95
- NFKB1 (nuclear factor kappa B subunit 1): biochemical pActivity 4.98
- NFKB2 (nuclear factor kappa B subunit 2): biochemical pActivity 4.98
- NPC1 (NPC intracellular cholesterol transporter 1): biochemical pActivity 5.25
- RELA (RELA proto-oncogene, NF-kB subunit): biochemical pActivity 4.98
- RORC (RAR related orphan receptor C): biochemical pActivity 4.9
- SMN1 (survival of motor neuron 1, telomeric): biochemical pActivity 5.5
- WEE1 (WEE1 G2 checkpoint kinase): biochemical pActivity 5.1
